cell-cell junction organization
Xenopus tropicalis, Gene Ontology annotations

A process that is carried out at the cellular level which results in the assembly, arrangement of constituent parts, or disassembly of a cell-cell junction. A cell-cell junction is a specialized region of connection between two cells.

Identifier: GO:0045216
Synonyms: cell-cell junction assembly and maintenance; cell-cell junction organisation; intercellular junction assembly and maintenance
Parent terms: is a cell junction organization
Child terms with annotated genes: desmosome organization (1); cell-cell junction assembly (45); adherens junction organization (32); cell-cell junction maintenance (6); tight junction organization (17)
Aspect: biological process
Evidence codes: IBA biological aspect of ancestor; IEA electronic annotation

Genes annotated directly (1):
- ajm1 (apical junction component 1 homolog): acts upstream of or within, IEA | involved in, IBA

Genes annotated directly: involved in, IBA (5):
- lims1 (LIM-type zinc finger domains 1)
- tjp3 (tight junction protein 3)
- tjp2 (tight junction protein 2)
- cldn7 (claudin 7)
- tjp1 (tight junction protein 1)

Further genes annotated to more specific terms (53):
pof1b marveld2 plekha7 cdh24 cldn3 cdh26 cd163l1 cdh8 cdh17 cdh16 lsr cdh1 ocel1 ocln afdn cdh9 LOC101733357 cdh12 cdh5 grhl2 cdh20 cdh4 ocel1.2 cldn5 cdh13
cdh15 mtss1 pkp2 LOC101733428 cldn1 patj slc39a9 cdh22 cdh10 cdhr2 cdh2 cldn18 tbcd LOC100492690 cdh18 csk cldn19 mpdz LOC101733157 cdh11 cdh19 flcn celsr3 cldn11 cdh6
cdh7 znf703 cdh3
